# LIN28B (lin-28 RNA binding posttranscriptional regulator B)

Organism: Homo sapiens
Source: ChEA3 tissue library, cervix
Content: genes co-expressed with the factor in samples of this tissue

Co-expressed genes (300):
BEND4 HMGB3P18 KAAG1 OTOL1 AC092013.1 TMEM179 NALF2 RNASEH1P1 OR8A1 RP11-510P12.1 AC133551.1 USP44 DASS-161H22.6 CBLN1 ENTREP2 TP53TG3F RAB39B CAMKV CA8 DCDC2 MKNK2P1 SOX2 RP11-191H23.1 MAGEA4 RP11-129H15.1
NF1P8 RP5-1033K19.2 SOX8 KLHDC8A AC243734.1 RGS4 GRID2 CCT7P2 SEMA3D NR5A2 HMX1 GABRD NF1P10 GS1-600G8.4 RP11-404K5.1 RP5-961K14.1 IGHV2OR16-5 MMRN1 TP53TG3C TMEM88 RP11-47A17.2 KIF1A TBC1D3P1 NKAIN1P1 CLUHP4
GATA4 RP11-364B14.3 MED15P8 HOXD1 TMEM183AP1 ZNF280A NLRP4 KISS1R GLDC SLC8A2 LRRC53 DRD5P2 RP11-165D20.1 RP11-536C10.17 SYT3 KIF5A SPMIP2 CES5AP1 DEFB134 MRPS36P5 RP11-15H7.2 ZNF705D CH17-13I23.1 HSPA1B DUX4L19
ATXN3L PALM3 ELOCP18 CARD18 XXBAC-BPG32J3.22 SPRY1 RP11-81H14.4 CLUHP5 ACTG1P22 LDHBP3 TP53TG3GP KCNH2 CUX2 TOX OLIG2 GPC3 SNCB GPC4 CDRT15P10 SRXN1 CYP1D1P RP11-436H11.1 PPP1R1A GAP43 RP11-763B22.7
MAGEA10 ADGRG6 TUBB4A ZSCAN1 RP11-432M8.17 TINAG MLLT10P2 PRRT4 CACNA2D2 CCDC63 RP11-261B23.1 SCG2 HCRTR2 MEIOB NPPC SUMO1P1 AC104073.1 PIANP TP53TG3B ISYNA1 PPM1E SYN1 FAM90A7 KIF5C DNAJB1
UBC RPE65 TUBB2B PAX2 C2orf69P1 CACNG7 SCAMP5 GJA3 ZNF705CP PRR36 ZNF705G KCNQ2 MAGEA5P TRIM48 NF1P7 MAB21L2 TGIF2LX ANKRD1 NMS HTR6 CTD-2319I12.9 SP3P HBQ1 NKX2-5 EFNB3
MAGEA2 CTNNA3 HMOX1 IGLON5 PCSK1N MYOZ2 CT476828.21 CT476828.5 ERHP2 ERBB4 DSCR4 DPP3P2 GNAT3 CYP26A1 TRIML1 CDH18 RNASEH1P2 PM20D1 TATDN2P3 RP1-186E20.1 AC009477.7 RP11-746M1.2 MAGEC1 GNAQP1 PARP1P2
UQCRFS1P3 PANX3 PHF21B SEMA3E REEP2 PHLPP1 NEBL GTSF1 CLIC4P3 DRD5 CH507-236L23.2 CH507-338C24.2 PNMA8A RP11-178C3.8 LRRC3B SCGB3A2 MAP3K14 ARL4A LINGO1 PDZD4 VAX1 HHIP SLC32A1 AC136612.1 AC079987.2
OTX2 FBLL1 C2orf72 CFAP77 COL26A1 SOCS5P5 NKAIN1 PDE4DIPP1 ACTL6B DPYSL5 RP11-536C10.20 RNF128 CRMP1 APBB2 RARRES2P6 KCNC3 UGT2B27P PAX3 DDX11L16 LY6G6F FAM169A MLIP CNN2 ATP1A3 ATP5PBP7
POM121L2 OR2H5P RAPGEF2 BTG4 ZNF849P UCHL1 SOSTDC1 NR2E1 PALD1 RP11-673C5.1 CHRNA4 OLFM3 SLC25A5P7 RAB6B ADGRB1 OR8Q1P TCF15 NCOR1P3 RP11-655G22.2 VAX2 RP11-257I8.1 FTLP13 ABCB10P3 LY6H MAGEA9B
AKAP6 MGAT3 RP11-432M8.12 CCDC92B HSPA1A RP11-1134I14.4 RP11-554D14.2 CITED1 MED12L ADAM2 AF146191.6 BARX2 DIRAS1 FGFR3P5 CEND1 TIMCCP1 CNGA4 PRAMEF7 DLGAP3 ERICH5 OR2H2 CCDC140 FOXO1B RSPH14 GP1BB
MYOD1 MRPL9P1 NID1 DUX4L9 NMBR HSP90AA1 EMID1 TDRP HOXC8 HSPA8 CADM2 ZFP69B TRIM49C MGARP RP11-554D14.4 SKIDA1 GAGE10 HERC2P11 COL11A1 RP11-704M14.2 C1orf115 CIB2 CT476828.20 CH17-13I23.2 FOXG1
